# lactose degradation pathway

Organism: Rattus norvegicus
Source: Rat Genome Database Pathway Ontology annotations
Evidence codes: ISO sequence orthology

The breaking down of lactose to its constituent sugars.

Genes annotated directly: ISO from SMPDB (12):
- Atp1a1 (ATPase Na+/K+ transporting subunit alpha 1)
- Atp1a2 (ATPase Na+/K+ transporting subunit alpha 2)
- Atp1a3 (ATPase Na+/K+ transporting subunit alpha 3)
- Atp1a4 (ATPase Na+/K+ transporting subunit alpha 4)
- Atp1b1 (ATPase Na+/K+ transporting subunit beta 1)
- Atp1b2 (ATPase Na+/K+ transporting subunit beta 2)
- Atp1b3 (ATPase Na+/K+ transporting subunit beta 3)
- Atp1b4 (ATPase Na+/K+ transporting family member beta 4)
- Fxyd2 (FXYD domain-containing ion transport regulator 2)
- Lct (lactase)
- Slc2a2 (solute carrier family 2 member 2)
- Slc5a1 (solute carrier family 5 member 1)

Identifier: PW:0001364
Parent terms: is a lactose metabolic pathway
